Organism: Bos taurus
Source: Gene Ontology annotations
Aspect: biological process
Evidence codes: IBA biological aspect of ancestor; IDA direct assay; IEA electronic annotation; ISS sequence or structural similarity

Genes annotated directly (9):
- APOA5 (apolipoprotein A5): involved in, IEA
- APOE (apolipoprotein E): involved in, IEA
- FITM2 (fat storage inducing transmembrane protein 2): involved in, ISS; IEA
- GK (glycerol kinase): involved in, IBA
- GK2 (glycerol kinase 2): involved in, IBA
- GK5 (glycerol kinase 5): involved in, IBA
- LMF1 (lipase maturation factor 1): involved in, IEA; ISS
- LPL (lipoprotein lipase): involved in, IDA PMID:10727238; IEA
- SEL1L (SEL1L adaptor subunit of ERAD E3 ubiquitin ligase): involved in, IEA

Further genes annotated to more specific terms (27):
- AGPAT2 (1-acylglycerol-3-phosphate O-acyltransferase 2)
- APOB (apolipoprotein B)
- APOC3 (apolipoprotein C3)
- CPS1 (carbamoyl-phosphate synthase 1)
- DGAT1 (diacylglycerol O-acyltransferase 1)
- DGAT2 (diacylglycerol O-acyltransferase 2)
- FABP4 (fatty acid binding protein 4, adipocyte)
- GPAM (glycerol-3-phosphate acyltransferase, mitochondrial)
- GPAT2 (glycerol-3-phosphate acyltransferase 2, mitochondrial)
- GPAT3 (glycerol-3-phosphate acyltransferase 3)
- LIPC (lipase C, hepatic type)
- LIPE (lipase E, hormone sensitive type)
- LIPG (lipase G, endothelial type)
- LOC100297709 (patatin-like phospholipase domain containing 3)
- LOC618076 (2-acylglycerol O-acyltransferase 3)
- LPGAT1 (lysophosphatidylglycerol acyltransferase 1)
- LPIN1 (lipin 1)
- LPIN3 (lipin 3)
- MOGAT1 (monoacylglycerol O-acyltransferase 1)
- PNLIP (pancreatic lipase)
- PNLIPRP2 (pancreatic lipase related protein 2)
- PNLIPRP3 (pancreatic lipase related protein 3)
- PNPLA1 (patatin like phospholipase domain containing 1)
- PNPLA2 (patatin like phospholipase domain containing 2)
- PNPLA3 (patatin like domain 3, 1-acylglycerol-3-phosphate O-acyltransferase)
- SIRT1 (sirtuin 1)
- TMEM68 (transmembrane protein 68)

GO term: triglyceride metabolic process
The chemical reactions and pathways involving triglyceride, any triester of glycerol. The three fatty acid residues may all be the same or differ in any permutation. Triglycerides are important components of plant oils, animal fats and animal plasma lipoproteins.
Identifier: GO:0006641
Synonyms: triacylglycerol metabolic process; triacylglycerol metabolism; triglyceride metabolism
Parent terms: is a acylglycerol metabolic process
Child terms with annotated genes: triglyceride mobilization (2); triglyceride biosynthetic process (15); triglyceride catabolic process (15)
